# increased histone H2A phosphorylation at tRNA genes during vegetative growth

Organism: Schizosaccharomyces pombe
Source: PomBase single-locus phenotype annotations

A cellular process phenotype observed in the vegetative growth phase of the life cycle in which histone H2A phosphorylation occurs to a greater extent than normal at tRNA genes. All histone H2A phosphorylation may be affected, or phosphorylation of specific sites on histone H2A may be increased.

Genes whose perturbation gives this phenotype (1):
- pfh1 (DNA repair and recombination protein): pfh1+ (wild_type, Knockdown, Chromatin immunoprecipitation experiment) PMID:27611590

Identifier: FYPO:0005772
Synonyms: increased histone H2A phosphorylation at transfer RNA genes during vegetative growth
Parent terms: is a increased histone H2A phosphorylation during vegetative growth
